cellular response to nitrogen starvation
Drosophila melanogaster, Gene Ontology annotations

Any process that results in a change in state or activity of a cell (in terms of movement, secretion, enzyme production, gene expression, etc.) as a result of deprivation of nitrogen.

Identifier: GO:0006995
Parent terms: is a cellular response to starvation; is a cellular response to nitrogen levels
Aspect: biological process
Evidence codes: IBA biological aspect of ancestor

Genes annotated directly: involved in, IBA (5):
Atg5, Atg6, Atg7, Atg8a, Atg8b
